PD183089
Homo sapiens, Probes & Drugs

Targets (12):
- CA6 (carbonic anhydrase 6): biochemical pActivity 4.89
- CA5B (carbonic anhydrase 5B): biochemical pActivity 5.11
- CA14 (carbonic anhydrase 14): biochemical pActivity 5.06
- CA9 (carbonic anhydrase 9): biochemical pActivity 5.31
- CA3 (carbonic anhydrase 3): biochemical pActivity 5.14
- CA7 (carbonic anhydrase 7): biochemical pActivity 5.39
- CA2 (carbonic anhydrase 2): biochemical pActivity 4.41
- CA15: biochemical pActivity 5.14
- CA13 (carbonic anhydrase 13): biochemical pActivity 5.21
- CA4 (carbonic anhydrase 4): biochemical pActivity 4.21
- CA1 (carbonic anhydrase 1): biochemical pActivity 4.43
- CA12 (carbonic anhydrase 12): biochemical pActivity 5.07
